GO term: exonuclease activity
Species: Mus musculus
Database: Gene Ontology annotations
Description: Catalysis of the hydrolysis of ester linkages within nucleic acids by removing nucleotide residues from the 3' or 5' end.
Identifier: GO:0004527
Parent terms: is a nuclease activity; is a hydrolase activity, acting on ester bonds
Child terms with annotated genes: phosphodiesterase I activity (4); DNA exonuclease activity (28); RNA exonuclease activity (37); 3'-5' exonuclease activity (52); 5'-3' exonuclease activity (17)
Aspect: molecular function
Evidence codes: IBA biological aspect of ancestor; IDA direct assay; IEA electronic annotation; ISO sequence orthology; ISS sequence or structural similarity

Genes annotated directly (9):
- Aen (apoptosis enhancing nuclease): enables, IEA; ISS; IBA; ISO
- Enpp1 (ectonucleotide pyrophosphatase/phosphodiesterase 1): enables, ISO
- Fen1 (flap structure specific endonuclease 1): enables, IDA PMID:12162748
- Isg20 (interferon-stimulated protein): enables, IEA; ISS; IBA; ISO
- Pde12 (phosphodiesterase 12): enables, IEA; ISO
- Polg (polymerase (DNA directed), gamma): enables, IDA PMID:15164064
- Wrn (Werner syndrome RecQ like helicase): enables, ISO; IEA
- Xrn1 (5'-3' exoribonuclease 1): enables, IEA
- Xrn2 (5'-3' exoribonuclease 2): enables, IEA

Genes annotated directly: enables, IEA; IBA (4):
Isg20l2, Rexo1, Rexo4, Rexo5

Shown not to apply (2):
- Alkbh2 (alkB homolog 2, alpha-ketoglutarate-dependent dioxygenase): enables, IDA PMID:16174769
- Alkbh3 (alkB homolog 3, alpha-ketoglutarate-dependent dioxygenase): enables, IDA PMID:16174769

Further genes annotated to more specific terms (61):
Enpp3, Exd2, Usb1, Pold1, Apex2, Rexo2, Pnpt1, Pan3, Fan1, Pole, Dclre1b, Tatdn1, Cnot1, Trir, Aplf, Trex2, Myg1, Zc3h12a, Helz2, Toe1, Parn, Dclre1c, Nme5, Exog, Tatdn3,
Eri3, Cnot7, Dclre1a, Meiob, Nme7, Supv3l1, Cnot6, Eri1, Dis3l2, Pld4, Cnot6l, Dcp2, Cpsf3, Mre11a, Dis3, Cnot2, Cnot8, Exo5, Apex1, Dis3l, Eri2, Trex1, Rad9a, Noct, Exosc10,
Enpp2, Nme1, Pnldc1, Exo1, Polrmt, Mgme1, Pld3, Pan2, Dxo, Nme8, Rad50
